Organism: Homo sapiens
Source: ChEA3 tissue library, adipose
Content: genes co-expressed with the factor in samples of this tissue

Co-expressed genes (300):
RP11-526D8.7, DYDC2, PSG6, SMC1B, RP11-1212A22.7, ZNF705G, RP11-160C18.2, RP11-719K4.7, RIMKLA, AC079753.4, FKBP6, LURAP1, DOC2A, HSFX1, CYP46A1, TMEM236, TM6SF2, FBXO15, RP11-162O14.1, RP11-162O14.2, FDPSP7, SPATA6L, POLR2J3, DPH6, RP11-49C9.2,
RP11-124L9.2, CEACAM8, LGSN, SPDYE16, TTC34, CTD-2554C21.2, POTEC, MYLK3, PDZD9, ERVW-1, SLC22A20P, PDE6A, FGF13, ZNF619, SEPTIN14, ZNF670-ZNF695, SMAD2, ADAM32, TSPAN19, BCAS3, INO80C, CCDC122, C4BPB, CHP2, ZNF471,
GADL1, HNRNPA1P66, IGFL4, LHFPL5, XRCC2, MTRFR, ASB4, POTEI, DRD4, SZT2, ANKRD36B, DDX3P1, SERPINA10, STAG3L3, AKR1B15, RP11-74M13.4, ACSM2A, PSG3, INTU, CFAP251, RP11-386I23.1, GAPDHP39, ACSM2B, CFAP69, TEX9,
FCRL5, TECRL, HTRA4, TCAF2, NOPCHAP1, AC008072.1, MPV17L, MTATP6P19, EPPIN, KCNV1, NFIA, CCDC30, TPH2, CCDC169, CYB5R4, NBPF20, SLFN12L, RP11-749H20.3, RP11-484L7.2, UNC80, TRAPPC3L, NPAP1, RP11-536C10.3, PVRIG2P, GALR1,
WTIP, ZNF814, RP11-646I6.3, ANKRD20A19P, TIGD1, CCDC125, UGT1A1, RP11-188C12.2, CLN5, CTCFL, RP11-203I2.2, MTND2P2, RBM17P2, GLB1L3, KYNU, SRD5A1, KIAA2012, RDH16, ZNF429, RP11-15J10.8, NRDE2, FUT2, SHISA9, WDPCP, LPP,
RP1-76C18.1, BRD10, CYB5R5, CTC-470E21.1, RP11-9J18.1, RPS4XP5, LDHAL6CP, SHPRH, KANSL1, SPTLC3, EFHC1, CAPS2, ATP10B, CCSER1, MDM4, CFL1P1, CCDC144BP, REL, LCLAT1, IQCF3, OPRM1, HSD17B2, MAK, YAF2, RILPL1,
RP11-454F8.2, SPINK9, SERBP1P6, FBXL2, NFIB, RP11-216M21.1, SLC22A25, DIP2C-AS1, RP11-335E14.1, AGO3, ACSBG1, RP11-455G16.1, ANKLE1, NOTCH2NLA, RP11-631M6.2, CEACAMP5, PZP, ACOT11, TAMM41, CSMD3, AC006994.1, ABCB9, PGBD2, BAZ2B, ASB3,
PCDHB13, BEST3, ARID1B, PSG8, LINC02898, ARL17B, UBQLN3, AL023806.1, RP11-157K17.5, RP11-213G2.3, CEACAMP6, DDHD1, ADGB, ZNF347, HTN1, FAM186A, ADGRF1, RP11-551L14.4, ZNF264, CCDC144A, FRK, SIGLEC8, RREB1, ZFP42, EBF1,
EHMT1, CSTPP1, TEX35, ANO2, KLRD1, ZNF562, TAF8, KMT2C, AL354822.1, SPDYE11, ZNF667, ATF7IP, PGM5P2, CATSPER2, PRDM7, RPS27P16, EYS, ZNF493, FAM228B, TM4SF20, KMT2E, PTPRS, CMSS1, PCDHGA8, DPY19L2P2,
LTO1, SYNE2, RBM28, NPIPB4, EEF1B2P7, IYD, AC005477.1, PCBD2, AKAP9, DYNAP, RP11-24B13.2, PABPC1P11, RP4-728D4.3, SNRPGP4, ZNF91, ESR2, HTR1DP1, SMG1, SACK1F, RILPL2, ZC3H11D, EFCAB6, RPAP2, RP11-1264N5.1, ZSCAN30,
ODF2L, POU5F2, C1orf167, NOS1, RP3-499B10.3, NFX1, VPS13B, REDIC1, ZNF519, RP11-483G21.3, CCND2, GP6, STK33, SRGAP3, CPN2, ALG11, PCDHA4, GFI1B, RPS6KA5, LRRC74B, SLC35E3, CDR1, NFAT5, CHRM5, CATSPERG,
WDR93, SYNE3, ZNF611, KCNA7, RPL7L1P9, CFLAR, SAXO5, ANKRD36BP2, GABPB2, EFCAB5, ZNF233, TSEN2, HECTD4, PSG7, MYCBPAP, HYKK, RNFT2, ZNG1F, YES1P1, PHB1P19, CHST12, MYCBP2, C4orf17, C12orf60, TULP4

Transcription factor: RHOXF2 (Rhox homeobox family member 2)
